Organism: Arabidopsis thaliana
Source: Gene Ontology annotations
Aspect: biological process
Evidence codes: IDA direct assay

Genes annotated directly (2):
- SUT4 (sucrose transporter 4): involved in, IDA PMID:21668536
- TMT1 (tonoplast monosaccharide transporter1): involved in, IDA PMID:21668536

GO term: sucrose transmembrane transport
The process in which sucrose is transported across a membrane.
Identifier: GO:1904982
Parent terms: is a sucrose transport; is a carbohydrate transmembrane transport
